# Giant platelet syndrome

Organism: Homo sapiens
Source: Enrichr library Rare Diseases GeneRIF ARCHS4 Predictions
Set type: genes associated with a disease
Resource: https://www.ncbi.nlm.nih.gov/gene/about-generif

Genes (200):
ABLIM3, ACRBP, ACTN1, AKAP19, ALOX12, ANO6, AQP10, ARHGAP18, ARHGAP6, ARPC1B, BEND2, BMP6, CABP5, CAPN1, CAPN2, CAVIN2, CD151, CD226, CETP, CFAP161, CHPF2, CLEC1B, CMTM5, CNST, CPNE5,
CRIM1, CTD-3214H19.16, CTDSPL, CTSA, CXCR2P1, CYB5R3, DAB2, DAPP1, DDX11L1, DDX11L10, DDX11L16, DDX11L2, DDX11L9, E2F6P4, ECE1, EHD2, EHD3, ELOVL7, ENDOD1, ENKUR, ESAM, F13A1, FAXDC2, FERMT3, FLII,
FO538757.2, FRMD3, FURIN, GAS2L1, GFI1B, GGTA1P, GLYATL1P1, GNG11, GP1BA, GP6, GP9, GRAP2, GSTA6P, H2AC6, H3C10, HSD17B3, HSPG2, ILK, ITGA2B, ITGB1, ITGB3, KCTD20, KIF28P, KIF2A, LAMB2,
LAMC1, LASP1, LDLRAP1, LEPROT, LGALS12, LIMS1, LMNA, LRP1, LRP10, LRRC32, LTBP1, LY6G6E, LY6G6F, MAP3K7CL, MARCHF2, MAX, MBNL1, MFAP3L, MFSD1, MGLL, MINDY1, MIR1199, MLH3, MMD, MPIG6B,
MPP1, MSN, MTPN, MYH9, MYL9, MYLK, MYO1C, NAT8B, NCBP2L, NCOA4, NDST1, NT5C3A, NUCB1, OST4, P2RY12, PACSIN2, PCGF5, PDE5A, PDE6H, PDLIM1, PEAR1, PF4, PF4V1, PKHD1L1, PPBP,
PPBPP2, PRKAR2B, PROS1, PSTPIP2, PTCRA, PTGS1, PTP4A2P2, PTPN18, RAB27B, RAB31, RAB32, RASA3, RGS10, RGS18, RNF11, RP11-1180F24.1, RP11-142C4.4, RP11-142C4.5, RP11-231C18.3, RP11-578F21.9, RPL23AP7, RRAS, RRM2P3, RSU1, RUFY1,
SCFD2, SCGB1C1, SCGB1C2, SELP, SH3BGRL2, SKAP2, SLC10A3, SLFN14, SMIM3, SMIM5, SMOX, SNAP23, SPOCD1, SPX, STOM, STXBP2, TAGLN2, TAL1, TAX1BP3, TGFB1, TGFB1I1, TGFBR2, TGOLN2, THEM5, TLN1,
TLR5, TMBIM1, TMEM140, TMEM40, TMEM91, TNFSF4, TPM4, TPP1, TRAM1, TRAPPC1, TRBV7-4, TRBV7-5, TREML1, TRIM40, TUBA4A, TUBA8, TUBB1, VCL, VSIG2, WDR1, WHAMMP2, XK, XXBAC-BPG32J3.20, ZNF185, ZYX
